Organism: Homo sapiens
Source: MSigDB 2026.2.Hs, Human Phenotype Ontology

Members (87):
- ADA (adenosine deaminase)
- ADA2 (adenosine deaminase 2)
- AK2 (adenylate kinase 2)
- ALG12 (ALG12 alpha-1,6-mannosyltransferase)
- ARHGEF1 (Rho guanine nucleotide exchange factor 1)
- ATP6AP1 (ATPase H+ transporting accessory protein 1)
- BACH2 (BACH transcriptional regulator 2)
- BLM (BLM RecQ like helicase)
- BLNK (B cell linker)
- BTK (Bruton tyrosine kinase)
- CARD11 (caspase recruitment domain family member 11)
- CASP10 (caspase 10)
- CASP8 (caspase 8)
- CBLB (Cbl proto-oncogene B)
- CD19 (CD19 molecule)
- CD3E (CD3 epsilon subunit of T-cell receptor complex)
- CD79B (CD79b molecule)
- CNBP (CCHC-type zinc finger nucleic acid binding protein)
- CR2 (complement C3d receptor 2)
- CTLA4 (cytotoxic T-lymphocyte associated protein 4)
- DOCK11 (dedicator of cytokinesis 11)
- DOCK8 (dedicator of cytokinesis 8)
- EXTL3 (exostosin like glycosyltransferase 3)
- FAS (Fas cell surface death receptor)
- FASLG (Fas ligand)
- FNIP1 (folliculin interacting protein 1)
- ICOS (inducible T cell costimulator)
- IGHG2 (immunoglobulin heavy constant gamma 2 (G2m marker))
- IGKC (immunoglobulin kappa constant)
- IGLL1 (immunoglobulin lambda like polypeptide 1)
- IKBKG (inhibitor of nuclear factor kappa B kinase regulatory subunit gamma)
- IKZF2 (IKAROS family zinc finger 2)
- IL2RG (interleukin 2 receptor subunit gamma)
- IL6R (interleukin 6 receptor)
- IL6ST (interleukin 6 cytokine family signal transducer)
- IRF2BP2 (interferon regulatory factor 2 binding protein 2)
- IRF4 (interferon regulatory factor 4)
- ITPR3 (inositol 1,4,5-trisphosphate receptor type 3)
- IVNS1ABP (influenza virus NS1A binding protein)
- JAK3 (Janus kinase 3)
- KNSTRN (kinetochore localized astrin (SPAG5) binding protein)
- LAMTOR2 (late endosomal/lysosomal adaptor, MAPK and MTOR activator 2)
- LCK (LCK proto-oncogene, Src family tyrosine kinase)
- LIG1 (DNA ligase 1)
- LRBA (LPS responsive beige-like anchor protein)
- LYN (LYN proto-oncogene, Src family tyrosine kinase)
- MAP3K14 (mitogen-activated protein kinase kinase kinase 14)
- MOGS (mannosyl-oligosaccharide glucosidase)
- NAE1 (NEDD8 activating enzyme E1 subunit 1)
- NBN (nibrin)
- NFKB2 (nuclear factor kappa B subunit 2)
- NFKBIA (NFKB inhibitor alpha)
- NHEJ1 (non-homologous end joining factor 1)
- ORAI1 (ORAI calcium release-activated calcium modulator 1)
- PIGT (phosphatidylinositol glycan anchor biosynthesis class T)
- PIK3CD (phosphatidylinositol-4,5-bisphosphate 3-kinase catalytic subunit delta)
- PIK3CG (phosphatidylinositol-4,5-bisphosphate 3-kinase catalytic subunit gamma)
- PLCG2 (phospholipase C gamma 2)
- POLD1 (DNA polymerase delta 1, catalytic subunit)
- POLE (DNA polymerase epsilon, catalytic subunit)
- PRIM1 (DNA primase subunit 1)
- PTPRC (protein tyrosine phosphatase receptor type C)
- RAC2 (Rac family small GTPase 2)
- RAG1 (recombination activating 1)
- RAG2 (recombination activating 2)
- RFX5 (regulatory factor X5)
- RFXAP (regulatory factor X associated protein)
- RNF168 (ring finger protein 168)
- RNU6ATAC (RNA, U6atac small nuclear)
- SASH3 (SAM and SH3 domain containing 3)
- SEC61A1 (SEC61 translocon subunit alpha 1)
- SH3KBP1 (SH3 domain containing kinase binding protein 1)
- SIK3 (SIK family kinase 3)
- SPI1 (Spi-1 proto-oncogene)
- STAT2 (signal transducer and activator of transcription 2)
- STIM1 (stromal interaction molecule 1)
- SYK (spleen associated tyrosine kinase)
- TCF3 (transcription factor 3)
- TCN2 (transcobalamin 2)
- TNFRSF11A (TNF receptor superfamily member 11a)
- TNFRSF13B (TNF receptor superfamily member 13B)
- TNFRSF13C (TNF receptor superfamily member 13C)
- TOM1 (target of myb1 membrane trafficking protein)
- TOP2B (DNA topoisomerase II beta)
- TYMS (thymidylate synthetase)
- WAS (WASP actin nucleation promoting factor)
- ZBTB24 (zinc finger and BTB domain containing 24)

Set: HP_DECREASED_CIRCULATING_IGM_CONCENTRATION
Decreased circulating IgM concentration. An abnormally decreased level of immunoglobulin M (IgM) in blood. [https://orcid.org/0000-0002-0736-9199]
Exact source: HP:0002850
